Gene set: CLDN4
Species: Homo sapiens
Database: Harmonizome dataset Pathway Commons Protein-Protein Interactions
Description: claudin 4. The protein encoded by this intronless gene belongs to the claudin family. Claudins are integral membrane proteins that are components of the epithelial cell tight junctions, which regulate movement of solutes and ions through the paracellular space. This protein is a high-affinity receptor for Clostridium perfringens enterotoxin (CPE) and may play a role in internal organ development and function during pre- and postnatal life. This gene is deleted in Williams-Beuren syndrome, a neurodevelopmental disorder affecting multiple systems. [provided by RefSeq, Sep 2013] (NCBI Entrez Gene Database, 1364)
Link: http://www.ncbi.nlm.nih.gov/gene/1364
Set type: interacting protein
Association: protein-protein associations from low-throughput or high-throughput protein-protein interaction data
Measurement: association by data aggregation

Genes (6):
EPHA2, PRKCA, SHBG, TACSTD2, TJP1, WNK4
